Organism: Drosophila melanogaster
Source: Gene Ontology annotations
Aspect: molecular function
Evidence codes: IBA biological aspect of ancestor; IEA electronic annotation; ISS sequence or structural similarity

Genes annotated directly (1):
- Faa: enables, IEA; ISS; IBA

GO term: fumarylacetoacetase activity
Catalysis of the reaction: 4-fumarylacetoacetate + H2O = acetoacetate + fumarate + H+.
Identifier: GO:0004334
Parent terms: is a hydrolase activity, acting on carbon-carbon bonds, in ketonic substances
